6,7-dihydropteridine reductase activity
Drosophila melanogaster, Gene Ontology annotations

Catalysis of the reaction: NAD(P)+ + 5,6,7,8-tetrahydropteridine = NAD(P)H + H+ + 6,7-dihydropteridine.

Identifier: GO:0004155
Synonyms: dihydropteridine reductase activity
Parent terms: is a oxidoreductase activity, acting on the CH-NH group of donors, NAD or NADP as acceptor
Aspect: molecular function
Evidence codes: IBA biological aspect of ancestor; IDA direct assay; IEA electronic annotation

Genes annotated directly (1):
- Dhpr (Dihydropteridine reductase): enables, IDA PMID:11004497; IEA; IBA
